Epileptic encephalopathy Lennox-Gastaut type
Homo sapiens, Enrichr library Rare Diseases AutoRIF ARCHS4 Predictions

Set type: genes associated with a disease
Resource: https://amp.pharm.mssm.edu/geneshot/

Genes (200):
ABCA2 ACSL6 ADAM11 ADAM22 ADCY1 ADGRB2 AGAP2 AK5 ANK2 APBA1 APBB1 APLP1 ARNT2 ASPNAT ATP1A3 ATP2B2 ATP2B3 B3GAT1 BRSK1 BSN CA11 CABP1 CADM2 CADM3 CALM1
CALM3 CAMK2A CAMK2B CAMK2N1 CAMKK2 CASKIN1 CCK CDK5R2 CEND1 CHD5 CHN1 CHRM1 CLCN4 CLIP3 CLSTN3 CNTNAP1 CPLX1 CPLX2 CPNE6 CREG2 DDN DIRAS1 DIRAS2 DLG2 DLG4
DLGAP1 DLGAP3 DNAJC6 DNM1 DNM3 DOCK3 EPB41L1 FAIM2 FAM131B FAM163B FBXL16 GABBR1 GABBR2 GABRA1 GABRD GABRG2 GALNT17 GAS7 GDI1 GNAO1 GPRC5B GRIN1 GRIN2A HAPLN4 HCN1
HCN2 HPCA HPCAL4 IDS IQSEC3 JPH3 JPH4 KCNA1 KCNA2 KCNC1 KCNC2 KCNH3 KCNJ4 KCNJ9 KCNQ2 KCNS1 KCNT1 KIAA0513 KIF1A KIF3C KIF5A KNDC1 LGI3 LMTK3 LONRF2
LYNX1 MAP1A MAPK8IP1 MAPK8IP2 MAPRE3 MAPT MCF2L MTURN NAPB NCDN NCS1 NDRG2 NDRG4 NGEF NPTX1 NPTXR NRGN NRXN2 OLFM1 PACSIN1 PAQR6 PCDHGC5 PDZD4 PEX5L PHF24
PHYHIP PIANP PITPNM3 PKD1 PLEKHB1 PNMA8B PPFIA4 PPP2R2C PPP3R1 PREPL PRKAR1B PRKCE PRKCG PRRT1 PRRT2 PSD RAB3A RAB6B RAP1GAP RAPGEF4 RASGRF1 RBFOX1 RBFOX3 RIMS3 RP5-1187M17.10
RPH3A RUNDC3A SCAMP5 SCN1B SCN2A SCN2B SEPTIN4 SEPTIN5 SLC12A5 SLC17A7 SLC1A2 SLC22A17 SLC25A23 SLC6A1 SLC6A17 SLC6A7 SLC8A2 SNAP25 SNAP91 SNCB SNPH SPTAN1 SPTBN4 SRCIN1 STX1B
STXBP1 SULT4A1 SV2A SV2B SYN1 SYN2 SYNGR1 SYNPR SYP SYT1 TEF THRA TMEM130 TMEM151A TMEM151B TMEM59L TMOD2 TPPP TUBB4A UNC13A UNC5A VAMP2 VSNL1 YWHAH ZNF365
